# positive regulation of proteolysis

Organism: Homo sapiens
Source: Harmonizome dataset GO Biological Process Annotations 2025
Set type: biological process
Association: gene-biological process associations from curated gene annotations
Measurement: association by literature curation

Any process that activates or increases the frequency, rate or extent of the hydrolysis of a peptide bond or bonds within a protein. (Gene Ontology, GO_0045862)

Genes (53):
NKD2, PRSS22, IST1, BAG2, FGFR4, TNF, CTSH, NLRC4, AURKAIP1, GPLD1, CLN6, SNX33, BAD, CCBE1, ADRA2A, ATP5IF1, ADAM9, CTSC, DDRGK1, PACSIN3, CYFIP2, APOE, CASP8, PLK1, TBC1D10A,
FBXW11, FURIN, IL1B, NRDC, SNX9, TRIM32, MAPK12, SH3D19, APP, BAK1, UFL1, RHBDD1, TNP2, TNP1, IFNG, ADAM8, TNFRSF1B, BTRC, HDAC2, FADD, ASTL, CAPN3, STUB1, OGT, RCN3,
ANGPTL8, PERP, ASPH

Link: http://amigo.geneontology.org/amigo/term/GO:0045862
